DGIdb Drug Targets 2026
Organism: Homo sapiens
Source: Harmonizome
Sets of proteins targeted by drugs by data aggregation

DIFLUCORTOLONE 21-VALERATE: AR
GENIPIN: EGR1
  An iridoid monoterpenoid that has formula C11H14O5. (Chemical Entities of Biological Interest Ontology, CHEBI_5298)
CHEMBL:CHEMBL592813: ATAD5
TOLOXATONE: MAOA
FORSYTHOSIDE B: TRPV3
PORFIROMYCIN: POLH, POLI, EHMT2
ALPIDEM: TSPO
YCT-529: RARB, RARG, NLRP3, RARA
CHMFL-BTK-11: BTK
SCOPOLETIN: ERAP2, ERAP1, GFER, KAT2A, HSD17B10, GMNN
  A hydroxycoumarin that is umbelliferone bearing a methoxy substituent at position 6. (Chemical Entities of Biological Interest Ontology, CHEBI_17488)
BRUCEANTIN: JUN
CHEMBL:CHEMBL15134: CYP3A4
PROMEGESTONE: PGR
1-NAPHTHOL: NFE2L2
  A naphthol carrying a hydroxy group at position 1. (Chemical Entities of Biological Interest Ontology, CHEBI_10319)
GR 113808: HTR4, CYP1A2
  An indolyl carboxylate ester obtained by formal condensation between the carboxy group of 1-methylindole-3-carboxylic acid with the hydroxy group of N-{2-[4-(hydroxymethyl)piperidin-1-yl]ethyl}methanesulfonamide. (Chemical Entities of Biological Interest Ontology, CHEBI_73380)
BENZOXIQUINE: AR
PALOMID-529: MTOR
KT 5823: CHRM2, CHRM1
AMINACRINE: POLK, HSD17B10
PROCYANIDIN C2: TAS2R5
ANTALARMIN: CRHR1
VOFOPITANT: TACR1
LACTULOSE: FCGR3B, FCGR3A, CSF2, TNF
  A synthetic galactosylfructose disaccharide used in the treatment of constipation and hepatic encephalopathy. (Chemical Entities of Biological Interest Ontology, CHEBI_6359)
ELATOSIDE D: PPARG
ACTEIN: RORC
  A triterpenoid that has formula C37H56O11. (Chemical Entities of Biological Interest Ontology, CHEBI_70241)
LUMEFANTRINE: ATP1A1, ABCC2, CYP3A4
SALUBRINAL: EHMT2
HYPEROSIDE: GAA, KDM4E, EHMT2
BOHEMINE: CDK1, CDK2
METHOPRENE: NFE2L2
  An isopropyl 11-methoxy-3,7,11-trimethyldodeca-2,4-dienoate that has formula C19H34O3. (Chemical Entities of Biological Interest Ontology, CHEBI_34839)
